Gene list: GOBP_PERICARDIUM_DEVELOPMENT
Species: Homo sapiens
Database: MSigDB 2026.2.Hs, GO biological process
Description: pericardium development
Exact source: GO:0060039

Members (10):
- BMP7 (bone morphogenetic protein 7)
- WT1 (WT1 transcription factor)
- BMP5 (bone morphogenetic protein 5)
- NKX2-6 (NK2 homeobox 6)
- FLRT3 (fibronectin leucine rich transmembrane protein 3)
- BMP2 (bone morphogenetic protein 2)
- DLL4 (delta like canonical Notch ligand 4)
- TBX5 (T-box transcription factor 5)
- NOTCH1 (notch receptor 1)
- TBX20 (T-box transcription factor 20)
